Gene list: Dilatation Of Ureter
Species: Homo sapiens
Database: Harmonizome dataset DisGeNET Gene-Disease Associations
Link: https://www.disgenet.org/browser/0/1/0/C0521620
Set type: disease
Association: gene-disease associations curated from genetic association studies
Measurement: genetic association by data aggregation from genome-wide association and other genetic association studies

Genes (69):
ACTB ACTG1 ACTG2 AGTR1 AGTR2 AQP2 ATM AVPR2 BCOR BMP4 BRCA1 BRCA2 BRIP1 CHN1 CHRM3 DYNC2LI1 EPHA4 EPHA7 ERCC4 EVC EVC2 FANCA FANCB FANCC FANCD2
FANCE FANCF FANCG FANCI FANCL FANCM FLNA FOXC1 FOXF1 GATA2 GLI1 GLI3 GPC3 GPC4 HOXA13 HPSE2 LMOD1 LONP1 MAD2L2 MBTPS2 MKKS MYH10 MYH11 MYLK NAA10
PALB2 PIEZO2 PIGN PLD1 RAB23 RAD51 RAD51C RFWD3 RIPK4 SETBP1 SIX1 SLC33A1 SLX4 SOX17 TBX18 TP63 UBE2T WFS1 XRCC2
